Organism: Caenorhabditis elegans
Source: Gene Ontology annotations
Aspect: biological process
Evidence codes: IGI genetic interaction; IMP mutant phenotype

Genes annotated directly (4):
- unc-6 (Netrin unc-6): involved in, IGI with ddr-2 (occurs in PVPR) PMID:23147028; IMP (occurs in PVPR) PMID:23147028
- nid-1 (Nidogen): involved in, IMP (occurs in PVPR) PMID:23147028
- ddr-2 (Discoidin domain-containing receptor tyrosine kinase B): involved in, IGI with lin-17 (occurs in PVPR) PMID:23147028; IGI with unc-6 (occurs in PVPR) PMID:23147028; IMP (occurs in AVG; occurs in PVPL; occurs in PVQR; occurs in AVKL; occurs in command interneuron) PMID:23147028
- fmi-1 (Cadherin EGF LAG seven-pass G-type receptor fmi-1): involved in, IMP (occurs in PVPR) PMID:23147028

GO term: interneuron axon guidance
The process in which the migration of an axon growth cone of an interneuron is directed to a specific target site in response to a combination of attractive and repulsive cues. An interneuron is any neuron which is not motor or sensory. Interneurons may also refer to neurons whose axons remain within a particular brain region, as contrasted with projection neurons which have axons projecting to other brain regions.
Identifier: GO:0097376
Parent terms: is a axon guidance
